Organism: Homo sapiens
Source: Harmonizome dataset GO Biological Process Annotations 2023
Set type: biological process
Association: gene-biological process associations from curated gene annotations
Measurement: association by literature curation

Genes (31):
- ADIPOQ (adiponectin, C1Q and collagen domain containing)
- APCS (amyloid P component, serum)
- BTF3P11 (basic transcription factor 3 pseudogene 11)
- C1QC (complement C1q C chain)
- CARTPT (CART prepropeptide)
- CCL3 (C-C motif chemokine ligand 3)
- CDK6 (cyclin dependent kinase 6)
- CEACAM1 (CEA cell adhesion molecule 1)
- FBN1 (fibrillin 1)
- FSTL3 (follistatin like 3)
- GPR137 (G protein-coupled receptor 137)
- GPR137B (G protein-coupled receptor 137B)
- GPR55 (G protein-coupled receptor 55)
- HOXA7 (homeobox A7)
- IL4 (interleukin 4)
- INHA (inhibin subunit alpha)
- INHBA (inhibin subunit beta A)
- LILRB3 (leukocyte immunoglobulin like receptor B3)
- LILRB4 (leukocyte immunoglobulin like receptor B4)
- LRRC17 (leucine rich repeat containing 17)
- MAFB (MAF bZIP transcription factor B)
- MYC (MYC proto-oncogene, bHLH transcription factor)
- PTPN2 (protein tyrosine phosphatase non-receptor type 2)
- RARA (retinoic acid receptor alpha)
- TCTA (T cell leukemia translocation altered)
- TLR3 (toll like receptor 3)
- TLR4 (toll like receptor 4)
- TMEM178A (transmembrane protein 178A)
- TNFAIP6 (TNF alpha induced protein 6)
- ZFPM1 (zinc finger protein, FOG family member 1)
- ZNF675 (zinc finger protein 675)

Gene list: negative regulation of myeloid leukocyte differentiation
Any process that stops, prevents, or reduces the frequency, rate, or extent of myeloid leukocyte differentiation. (Gene Ontology, GO_0002762)
Link: http://amigo.geneontology.org/amigo/term/GO_0002762
